E2F4 (E2F transcription factor 4)
Homo sapiens, ChEA3 tissue library, innate immunity

Content: genes co-expressed with the factor in samples of this tissue

Co-expressed genes (300):
BCL7B, FIZ1, SZRD1, BRPF1, CNOT11, DUS1L, UBE2Q1, SPI1, TMEM214, EFHD2, PRCC, UBALD1, ZNF513, PPRC1, ARHGDIA, ARAF, GSK3A, ZNF384, ZNF787, RAD23A, SLC43A3, NPLOC4, AUP1, MED15, ADRM1,
FBRS, RAB1B, PPP1R12C, CSNK2B, TGFB1, CAPN15, FERMT3, SF3B4, AGAP6, ZNF646, CRTC2, DNAJB12, TMEM259, TRAPPC14, URM1, ZNF598, ZNF335, HSF1, MOGS, SRF, MAP2K7, NAA60, PRR13, CLK2, FBXL6,
HGS, ZNF865, HMGXB3, IRAK1, SLC10A3, RCC2, NACC1, GMIP, TJAP1, ZYX, PUS1, MT-CO2, UBE2I, TBC1D10B, ZDHHC5, RING1, DCAF15, PRR14, KXD1, RNF167, FOXP4, ISG20L2, GPSM3, PPP6R1, REXO1,
FHL3, DHX34, RPL27, R3HDM4, S100A11, RRP36, ZNF668, TEX261, CERS2, GET3, EML3, CTDP1, KLF16, VASP, TEPSIN, DOK3, MT-CO3, SLC52A2, CAPNS1, EIF3D, IKBKG, SMG9, PPP1R35, DYNLRB1, LTBR,
SMG5, GGA3, TNFRSF1A, F8A1, SH3BP2, PYCR2, HPS6, ZNF746, MEPCE, INO80E, CARD19, DAP, MBD1, RALY, SMARCD2, FMNL1, ARL8A, VAC14, NOB1, SRSF2, SH3BP1, SYVN1, PHRF1, BOP1, SERPINB8,
ATP5MF, NOL6, PIP4P1, ZBTB45, MT-ND3, GNA15, DESI1, PPARD, LY6G5B, SLC39A13, VPS37C, MBD2, IFNGR2, ARHGEF1, PPAN, DOT1L, CLN6, KDM8, ZBTB7A, HIVEP3, STXBP2, TSLIG3A, DNASE1L1, UBE2M, PIK3R5,
VAV1, ANAPC2, CAPZB, PLEKHM1, RUNX1, WDR1, MAP1S, TFE3, TAF6L, PHAF1, ARHGEF2, FBXL12, RAB35, PRKCD, UTP14A, PNP, RPUSD1, RANBP3, PTRH2, MRPS2, RAB5C, ZXDC, NOP14, SLC4A2, MAP3K11,
LRCH4, AHRR, PLOD3, ERF, NR1H2, YY1AP1, DHX16, JMJD8, PACSIN2, RNF126, WAS, CHERP, PCNX3, BET1L, PIGT, MT-ATP6, DAZAP1, GGA1, SCYL1, PFDN6, CHPF2, TOR4A, ESRRA, MAFK, PRR22,
PFN1, NADSYN1, CCNK, SPNS1, YBX3, CFL1, APH1A, INO80B, OPA3, RHOG, TMEM150A, ARPC3, LRRC59, CLN3, MAN2B1, STX1A, MAGOH, MMP24OS, YY2, OR7E38P, BAG6, DPM2, MT-ND1, STK10, ATP6V0C,
BIN3, ZNF202, PSMC1, TMEM250, OXA1L, SH3GL1, WBP2, DTX2P1, ALYREF, POLR2E, PPIF, DDX54, SUPT6H, DAXX, PMM2, USB1, BAHD1, SRPRA, UBE2L3, STK40, EME2, DAZAP2, THOC6, SEMA6B, CTD-2369P2.12,
PPP4C, CRLF1, EDC4, RXRB, C19orf53, CLUH, OTUD5, CPSF7, ASCC2, CACNA2D4, ATF6B, HDAC10, CTC-428G20.1, GPR108, TPM3P9, CLIC1, LYAR, MTATP6P1, EMP3, ICOSLG, P4HB, RNASEK, NFIC, ARPC4, PTBP1,
MSRA, CLDN15, NOC4L, MBD6, BICRA, SNRPA, EXOC3, TAF10, FMNL3, FGFRL1, PARVB, RP11-2C24.9, GPR68, GLI4, USP36, POLR2C, DRAP1, FADD, ATOSB, TESK1, DDA1, SCAF1, RIN3, HCLS1, GRPEL1
